Organism: Homo sapiens
Source: Harmonizome dataset GeneSigDB Published Gene Signatures
Set type: PubMedID
Association: gene-PubMedID associations by PubMedID of publication reporting gene signature
Measurement: association by data aggregation

Genes (38):
PTPRD, COL8A1, ROBO2, EHD4, PTGER3, MAOA, C1QTNF7, B3GAT1, TSPAN12, CAPN6, AUTS2, LCN2, WWP2, EFS, SNCAIP, CD34, FLRT2, TSHZ1, SYTL4, SQOR, PPP2R3A, SH3BGR, DPT, GLT1D1, MYCN,
CAPNS2, CIT, GJC2, RGS5, BMPR1A, CCKBR, CRISPLD1, DIO2, GRIN3A, BLVRB, DPP4, AR, GUCY1A1

Gene list: 15326474-Table2a
Study: PMID:15326474
Link: http://genesigdb.org/genesigdb/signaturedetail.jsp?signatureId=15326474-Table2a
